Organism: Schizosaccharomyces pombe
Source: Gene Ontology annotations
Aspect: cellular component
Evidence codes: IBA biological aspect of ancestor

Genes annotated directly (2):
- msh2 (DNA mismatch repair protein): part of, IBA
- msh6 (DNA mismatch repair protein): part of, IBA

GO term: MutSalpha complex
A heterodimer involved in the recognition and repair of base-base and small insertion/deletion mismatches. In human the complex consists of two subunits, MSH2 and MSH6.
Identifier: GO:0032301
Synonyms: MSH2/MSH6 complex
Parent terms: is a mismatch repair complex; is a nuclear protein-containing complex
